# DPYSL5

Organism: Homo sapiens
Source: Harmonizome dataset Pathway Commons Protein-Protein Interactions
Set type: interacting protein
Association: protein-protein associations from low-throughput or high-throughput protein-protein interaction data
Measurement: association by data aggregation

dihydropyrimidinase-like 5. This gene encodes a member of the CRMP (collapsing response mediator protein) family thought to be involved in neural development. Antibodies to the encoded protein were found in some patients with neurologic symptoms who had paraneoplastic syndrome. A pseudogene of this gene is found on chromosome 11. Multiple alternatively spliced variants, encoding the same protein, have been identified. [provided by RefSeq, Dec 2011] (NCBI Entrez Gene Database, 56896)

Genes (19):
- CDK5R1 (cyclin dependent kinase 5 regulatory subunit 1)
- DPYS (dihydropyrimidinase)
- CDK5 (cyclin dependent kinase 5)
- FYN (FYN proto-oncogene, Src family tyrosine kinase)
- DPYSL4 (dihydropyrimidinase like 4)
- FES (FES proto-oncogene, tyrosine kinase)
- DPYSL2 (dihydropyrimidinase like 2)
- DARS2 (aspartyl-tRNA synthetase 2, mitochondrial)
- UBC (ubiquitin C)
- PLXNA3 (plexin A3)
- SEMA3A (semaphorin 3A)
- GSK3B (glycogen synthase kinase 3 beta)
- PLXNA1 (plexin A1)
- PLXNA2 (plexin A2)
- DPYSL3 (dihydropyrimidinase like 3)
- APPL1 (adaptor protein, phosphotyrosine interacting with PH domain and leucine zipper 1)
- PLXNA4 (plexin A4)
- NRP1 (neuropilin 1)
- HSPA5 (heat shock protein family A (Hsp70) member 5)

Link: http://www.ncbi.nlm.nih.gov/gene/56896
